NK T cell differentiation
Gallus gallus, Gene Ontology annotations

The process in which a precursor cell type acquires the specialized features of a NK T cell.

Identifier: GO:0001865
Synonyms: natural killer T cell differentiation; natural T cell differentiation; NK T lymphocyte differentiation; NK T-cell differentiation; NK T-lymphocyte differentiation; NKT cell differentiation
Parent terms: is a alpha-beta T cell differentiation
Child terms with annotated genes: NK T cell lineage commitment (1)
Aspect: biological process
Evidence codes: IBA biological aspect of ancestor; IEA electronic annotation

Genes annotated directly (3):
- ATF2 (activating transcription factor 2): involved in, IEA
- ITK (IL2 inducible T-cell kinase): involved in, IBA
- ZBTB7B (zinc finger and BTB domain containing 7B): involved in, IEA

Further genes annotated to more specific terms (1):
- TOX (thymocyte selection associated high mobility group box)
